Relations of Homo sapiens RNA5S12 in curated interaction databases, through Pathway Commons

RNA5S12 interacts with TRIM25 (BioGRID) [PMID 29117863].